# mitochondrial large ribosomal subunit assembly

Organism: Arabidopsis thaliana
Source: Gene Ontology annotations
Aspect: biological process
Evidence codes: IBA biological aspect of ancestor; IGI genetic interaction

The aggregation, arrangement and bonding together of a set of components to form a mitochondrial large ribosomal subunit.

Genes annotated directly (1):
- AT1G60770 (Tetratricopeptide repeat (TPR)-like superfamily protein): involved in, IGI with MNS1, AT1G60770, MNS2 PMID:40633123

Genes annotated directly: involved in, IBA (6):
AT4G40000, RH39, AT2G41670, AT1G67620, AT4G10650, EMB3129

Identifier: GO:1902775
Synonyms: mitochondrial large ribosomal subunit formation
Parent terms: is a ribosomal large subunit assembly; part of mitochondrial ribosome assembly
